Relations of Homo sapiens ATP6V1H in curated interaction databases, through Pathway Commons

ATP6V1H interacts with ABCC1 (BioGRID) [PMID 22939629]; ACOX1 (BioGRID) [PMID 33961781]; ADSS2 (BioGRID) [PMID 27684187]; AIFM1 (BioGRID) [PMID 33961781]; AQP3 (BioGRID) [PMID 33961781]; ARMC6 (IntAct/BioGRID) [PMID 26496610]; ARMT1 (BioGRID) [PMID 26344197]; ATP5PB (BioGRID) [PMID 22939629]; ATP6AP2 (BioGRID) [PMID 35271311]; ATP6V0A1 (BioGRID) [PMID 35271311]; ATP6V0D1 (BioGRID) [PMID 26344197, 35271311]; ATP6V1A (IntAct/BioGRID) [PMID 21674799, 26344197, 35271311]; ATP6V1B1 (BioGRID) [PMID 21674799]; ATP6V1B2 (BioGRID) [PMID 22939629, 26344197, 33961781, 35271311]; ATP6V1C1 (BioGRID) [PMID 35271311]; ATP6V1D (BioGRID) [PMID 22939629, 26344197, 33961781, 35271311]; ATP6V1E1 (BioGRID) [PMID 12163484, 22939629, 26344197, 33961781, 35271311]; ATP6V1F (BioGRID) [PMID 22939629, 26344197, 33961781, 35271311]; ATP6V1G1 (BioGRID) [PMID 35271311]; BBLN (IntAct) [PMID 27107014]; BIRC3 (BioGRID) [PMID 30948266]; BOD1 (IntAct) [PMID 32814053]; BRCA1 (BioGRID) [PMID 34591612]; C9orf78 (BioGRID) [PMID 35241646]; CALCOCO2 (BioGRID) [PMID 33545068].
ATP6V1H interacts with CCNF (BioGRID) [PMID 33729478, 36114006]; CCR1 (BioGRID) [PMID 33961781]; CD80 (BioGRID) [PMID 33961781]; CDC42 (BioGRID) [PMID 26344197]; CDK9 (BioGRID) [PMID 27684187]; CDKN2B (IntAct/BioGRID) [PMID 32296183]; CFTR (IntAct) [PMID 36012204]; CLEC16A (BioGRID) [PMID 36538041]; CREB3L1 (IntAct) [PMID 27107014]; CUL3 (BioGRID) [PMID 35563538]; CYB5B (BioGRID) [PMID 33961781]; DAAM1 (BioGRID) [PMID 33961781]; DDX28 (BioGRID) [PMID 22939629]; DMXL1 (BioGRID) [PMID 35271311]; DMXL2 (BioGRID) [PMID 35271311]; DTNBP1 (IntAct) [PMID 27107014]; EEF2 (BioGRID) [PMID 22939629]; EGFR (BioGRID) [PMID 23956138, 24797263]; EGLN3 (BioGRID) [PMID 26972000]; EPHA4 (IntAct) [PMID 31413325]; ETHE1 (IntAct) [PMID 16169070]; EZH2 (BioGRID) [PMID 36517590]; FAF2 (BioGRID) [PMID 26389662]; FATE1 (IntAct) [PMID 27107014]; FEM1B (BioGRID) [PMID 33961781].
ATP6V1H interacts with FFAR1 (BioGRID) [PMID 33961781]; FLACC1 (IntAct/BioGRID) [PMID 32296183]; FLT4 (IntAct/BioGRID) [PMID 35384245]; FPR1 (BioGRID) [PMID 33961781]; FXYD3 (BioGRID) [PMID 33961781]; GCC1 (IntAct) [PMID 27107014]; GML (BioGRID) [PMID 33961781]; GMPPB (BioGRID) [PMID 22863883]; GOLT1B (IntAct/BioGRID) [PMID 26496610]; GPR17 (BioGRID) [PMID 33961781]; GPR182 (BioGRID) [PMID 33961781]; GPR45 (BioGRID) [PMID 33961781]; HCST (BioGRID) [PMID 33961781]; HLA-B (BioGRID) [PMID 33961781]; HNF4A (BIND) [PMID 14988562]; HNRNPUL1 (BioGRID) [PMID 22939629]; HSD17B10 (BioGRID) [PMID 26344197]; HSPA8 (BioGRID) [PMID 32687490]; HTT (IntAct) [PMID 32814053]; IFITM3 (IntAct/BioGRID) [PMID 30833792]; IGF2BP1 (BioGRID) [PMID 35271311]; ITGAD (BioGRID) [PMID 33961781]; KASH5 (IntAct) [PMID 27107014]; KRT15 (IntAct) [PMID 27107014]; LAMP2 (BioGRID) [PMID 34079125].
ATP6V1H interacts with LMBR1L (BioGRID) [PMID 31073040]; LPAR4 (BioGRID) [PMID 33961781]; LRRC25 (BioGRID) [PMID 33961781]; LRRK2 (IntAct) [PMID 31046837]; LRRN4CL (BioGRID) [PMID 33961781]; MAGEA1 (IntAct) [PMID 27107014]; MAPK6 (IntAct/BioGRID) [PMID 26972000]; MAPT (IntAct) [PMID 32812023, 35063084]; MAS1 (IntAct/BioGRID) [PMID 28514442, 33961781]; MBNL1 (BioGRID) [PMID 33961781]; MED20 (IntAct/BioGRID) [PMID 25281560]; MFSD4A (BioGRID) [PMID 33961781]; MGARP (BioGRID) [PMID 33961781]; MRPL1 (BioGRID) [PMID 26344197]; MS4A4A (IntAct/BioGRID) [PMID 30833792]; MYC (IntAct) [PMID 17353931]; NF2 (BioGRID) [PMID 26549023]; NIN (BioGRID) [PMID 28718761]; NPTN (BioGRID) [PMID 33961781]; OPALIN (BioGRID) [PMID 33961781]; OPTN (BioGRID) [PMID 33545068]; P2RY10 (BioGRID) [PMID 33961781]; P2RY6 (IntAct/BioGRID) [PMID 30833792]; PARP1 (BioGRID) [PMID 35013556]; PDXDC1 (BioGRID) [PMID 22863883].
ATP6V1H interacts with PHLDA3 (IntAct) [PMID 17353931]; PJA2 (BioGRID) [PMID 35918402]; PLD6 (BioGRID) [PMID 35007762]; PLEKHA4 (BioGRID) [PMID 31091453]; PPP1R12C (IntAct/BioGRID) [PMID 32296183]; PRKN (BioGRID) [PMID 35256949, 35509820]; PROCR (BioGRID) [PMID 22939629]; PTH1R (BioGRID) [PMID 33961781]; PTP4A3 (IntAct) [PMID 17353931]; RAB11B (BioGRID) [PMID 22939629]; RAB2A (IntAct/BioGRID) [PMID 26496610]; RAB7A (BioGRID) [PMID 35271311]; RAMP3 (BioGRID) [PMID 33961781]; RMDN3 (BioGRID) [PMID 22939629]; RNF4 (BioGRID) [PMID 29180619]; ROGDI (BioGRID) [PMID 35271311]; SLC16A11 (IntAct) [PMID 28666119]; SLC25A28 (IntAct/BioGRID) [PMID 30833792]; SLC2A1 (BioGRID) [PMID 33961781]; SNPH (IntAct/BioGRID) [PMID 32296183]; SORBS3 (BioGRID) [PMID 22939629]; SOX2 (BioGRID) [PMID 34732716]; SOX9 (IntAct/BioGRID) [PMID 21988832]; SPATA2 (IntAct/BioGRID) [PMID 32296183]; STMN1 (BioGRID) [PMID 26344197].
ATP6V1H interacts with TANK (IntAct/BioGRID) [PMID 21988832]; TDO2 (IntAct) [PMID 27107014]; TES (BioGRID) [PMID 28378594]; TIPARP (BioGRID) [PMID 35439318]; TMEM184A (BioGRID) [PMID 33961781]; TMPRSS2 (BioGRID) [PMID 34709727]; TPTE (BioGRID) [PMID 28675297]; TRIM14 (BioGRID) [PMID 29053956]; TRIM67 (BioGRID) [PMID 36215168]; UBE2I (IntAct) [PMID 27107014]; UBE2N (BioGRID) [PMID 22939629]; UBQLN1 (BioGRID) [PMID 22939629]; UNC93B1 (IntAct/BioGRID) [PMID 30833792]; UNK (BioGRID) [PMID 25737280]; USP3 (BioGRID) [PMID 22939629]; USP47 (BioGRID) [PMID 22863883]; VDAC2 (BioGRID) [PMID 22939629]; VDAC3 (BioGRID) [PMID 22939629]; VIPR1 (BioGRID) [PMID 33961781]; VIPR2 (BioGRID) [PMID 33961781]; WDR44 (BioGRID) [PMID 22863883]; WDR7 (BioGRID) [PMID 35271311]; ZFAND5 (BioGRID) [PMID 22939629]; ZMPSTE24 (BioGRID) [PMID 22939629]; ZRANB1 (BioGRID) [PMID 35944360].
ATP6V1H is in a complex with ATP6AP1 (IntAct) [PMID 14681455, 32001091, 33065002]; ATP6AP2 (IntAct) [PMID 14681455, 32001091, 33065002]; ATP6V0A1 (IntAct) [PMID 14681455, 32001091, 33065002]; ATP6V0A2 (IntAct) [PMID 14681455, 32001091, 33065002]; ATP6V0A4 (IntAct) [PMID 14681455, 32001091, 33065002]; ATP6V0B (IntAct) [PMID 14681455, 32001091, 33065002]; ATP6V0C (IntAct) [PMID 14681455, 32001091, 33065002]; ATP6V1A (IntAct) [PMID 14681455, 32001091, 33065002]; ATP6V1D (IntAct) [PMID 14681455, 32001091, 33065002]; ATP6V1F (IntAct) [PMID 14681455, 32001091, 33065002]; RNASEK (IntAct) [PMID 14681455, 32001091, 33065002]; TCIRG1 (IntAct) [PMID 14681455, 32001091, 33065002].